Set: PMC6547541-13059 2019 1713 MOESM2 ESM.xlsx-PageRank UP-Unnamed 45
Species: Homo sapiens
Database: Enrichr library Rummagene signatures
Study: PMC6547541
Set type: gene sets mined from supplementary tables of open-access papers
Resource: https://rummagene.com/

Labelled up (17):
- MEF2C (myocyte enhancer factor 2C)
- NDN (necdin, MAGE family member)
- NEUROD1 (neuronal differentiation 1)
- PTGIS (prostaglandin I2 synthase)
- RGMA (repulsive guidance molecule BMP co-receptor a)
- RPS6KA5 (ribosomal protein S6 kinase A5)
- SNAI2 (snail family transcriptional repressor 2)
- SOX12 (SRY-box transcription factor 12)
- SRF (serum response factor)
- STK40 (serine/threonine kinase 40)
- TCF7 (transcription factor 7)
- TLR4 (toll like receptor 4)
- TRIM6 (tripartite motif containing 6)
- TXK (TXK tyrosine kinase)
- TXN (thioredoxin)
- YBX1 (Y-box binding protein 1)
- ZFP36L2 (ZFP36 like 2 zinc finger CCCH-type)
